# enprofylline

Organism: Homo sapiens
Source: DrugCentral

Targets (5):
- ADORA1 (adenosine A1 receptor): pKi 4.38; gpcr
- ADORA2A (adenosine A2a receptor): pKi 4.49; gpcr
- ADORA3 (adenosine A3 receptor): pKi 4.03; gpcr
- ADORA2B (adenosine A2b receptor): pKi 5.33; gpcr
- PDE4B (phosphodiesterase 4B): enzyme
